GO term: psychomotor behavior
Species: Homo sapiens
Database: Gene Ontology annotations
Description: The specific behavior of an organism that combines cognitive functions and physical movement. For example, driving a car, throwing a ball, or playing a musical instrument.
Identifier: GO:0036343
Parent terms: is a motor behavior
Aspect: biological process
Evidence codes: IEA electronic annotation; IMP mutant phenotype

Genes annotated directly (3):
- GRP (gastrin releasing peptide): involved in, IEA
- C12orf57 (chromosome 12 open reading frame 57): involved in, IMP PMID:23633300
- GRPR (gastrin releasing peptide receptor): involved in, IEA
